Organism: Homo sapiens
Source: GTRD 20.06 (part 4 of 8)
Method: at least one ChIP-seq meta-cluster of the factor in the promoter, -1000 to +100 bp from the transcription start site

Bound genes, continued:
ENSG00000151611, DNAJC13, B3GALT4, ZNF155, HEATR3, MSC, LYSET, TBC1D10B, ENSG00000268173, RAB4A-AS1, UMODL1, TES, PDCD6IP, CCNE2, KMT2B, CDC25B, LRRC8B, MIR210HG, TUBB, ENSG00000269533, KLHL26, NRIP3, CLSTN2, MIR4470, USP13,
CHMP1A, GLUD1, AC026461.3, LINC01204, AL031775.1, ENOSF1, ENSG00000254182, AFAP1, MANEA-DT, SEMA4B, ENSG00000250159, MCM4, MPV17L, ATG101, TSHZ1, PRPF4, FAIM, PEX5, SETD6, UCK2, KCNMA1, SIN3B, ANKRD62, ENSG00000269590, ENSG00000277269,
PRR3, ROBO2P1, SNTB1, H2BC16P, MTSS1, RRAD, LINC01547, ACAD8, AC025031.4, HNRNPUL2, LINC03099, BTBD1, CRLF3, ENSG00000258777, ATIC, ENSG00000257763, MAP2K4, TTC7B, LOC124900217, BCL2L12, DUS2, ENSG00000270982, AC099343.2, ZHX3, LINC00654,
IMP3, RNU6-993P, MIR6752, AC007283.1, ZBED8L, UBE2J1, LOC102724877, EEF2K, CASC2, ARHGEF6, ENSG00000258957, LRRC2, GOLPH3, FASTK, SOD2, LINC01558, ENSG00000246095, ENSG00000235910, PSMC6, ENSG00000267519, HDDC2, CRACR2B, AC012508.2, ALPP, ILF3-DT,
ENSG00000232480, MBLAC2, TMEM63C, FGD3, LINC01609, SMCHD1, AL592071.1, TRMT10B, LDHB, ACTG2, ABL1, AC074135.1, AC078828.1, NRF1, AL049775.2, AC010980.1, AC124067.2, TAF1A, GLOD5, VDAC1, CLUH, MRPL51, ENSG00000258748, SEPTIN11, TRAF4,
ENSG00000227634, ULK3, DIAPH1-AS1, CD63-AS1, LARP4B-DT, PIGS, CCDC92B, LOC102723324, HPF1, ENSG00000279378, NIP7, FAM120C, TMEM95, DGAT1, PPA1, GARS1, B4GALNT3, NPTN, AC007663.3, TMEM204, PRAF2, FAAP20, ZIC5, FBXL15, MRRF,
HSH2D, ENSG00000260342, LYSMD4, RPL18A, DUSP9, NUDT16L2P, ZNF180, KLF15, EDARADD, ENSG00000231544, IPO7, CYP4V2, TMSB10, DLGAP1, ENSG00000250222, KIF3A, LRP11, PNPLA4, ACAP3, COCH, SRXN1, COL6A2, KLHL13, HRAT17, TCEAL8,
URB2, ACSS3, SEC61G-DT, AL627171.1, AC008147.1, GLIS2, DDR1, FMO9P, THAP12P3, AL358613.2, EXOSC2, ENSG00000234636, IFRD2, AC011374.1, AC073896.5, ENSG00000225407, MYT1, CELF5, AC127002.2, HOXA10-HOXA9, MIR4522, LINC01972, AC104984.2, OTUD6B-AS1, ST6GALNAC6,
PTX3, ASPH, TRPV4, GOLIM4, ADGRF5, COL4A3, KRT14, FAM135A, DCXR-DT, LYZL6, ENSG00000229666, AC018761.2, ZNF763, BICD1-AS1, HYKK, CYP2E1, BIN2, ZNF316, NAMPT-AS1, WNT4, C1orf105, LINC01684, LINC00601, ADAM29, ENSG00000205622,
ADGRV1, CFLAR, ZSWIM7, FZD1, ENSG00000257497, LOC124900267, LGALS3, CASTOR3P, PGS1, LOC124906209, MADD, ROCK1, WASF1, MAFB, PTGES2-DT, ENSG00000226767, SGCA, MED7, CLEC2A, FOSL1, AL157813.1, FAM156A, ENSG00000259753, ENSG00000267199, NLRX1,
OSTM1, LINC02018, ENSG00000278217, SAMHD1, RFNG, TARBP2, TRIM24, AL162151.1, RAB39A, ENSG00000280734, ARHGAP19-SLIT1, ZNF25, RTKN2, EIF3J-DT, TOP3B, ZNRD2, ENSG00000247844, ETS2, EFEMP2, ZNF891, LINC01409, ENSG00000249740, MIR599, TAP2, CD53,
TTC21A, MRPS6, SLCO2A1, COQ7, MED27, LNC-LBCS, UGGT1, LINC01502, RGP1, SYNM, LOC100289230, ITIH4, ENSG00000227486, FBXL4, ANXA2R, ADPRHL1, CCDC74B, DCAF4, ARPP21-AS1, SSU72-AS1, NUCB1, BTN3A3, PRKCH, POM121, H3C9P,
RNU5E-4P, NMT2, CFAP410, MT2A, IL10RB, KRT34, DDHD2, AC005546.1, SPNS3, AC010504.1, RAE1, MIR6745, GLRX3P1, ENSG00000257433, ENSG00000280351, PRXL2A, GNA13, CSRNP2, ENSG00000246560, PNKP, SYNPR, AC074194.1, HINT3, ENSG00000141979, MIR6090,
SMIM35, ENSG00000230118, NFS1, KDM1B, TBKBP1, ENSG00000278451, ZNF76, LINC01732, EPM2A-DT, AC004870.2, CFAP68, AC092120.1, MFSD6, PRKCSH, HMGA1, NCSTN, ZSCAN30, ENSG00000231188, RNU6-40P, OVOL1, AL138760.1, ENSG00000237797, C2orf76, PRPF38B, FAM241B,
RPSAP6, ENSG00000203497, EBAG9, PSKH1, TCP11L1, RNU6-144P, AK3, KCTD12, ENSG00000232022, PRDX5, MAGI2, B3GLCT, DTYMK, GPHN, LINC00330, CFAP97, AC093512.1, ANXA1, ZNF701, KNTC1, C2CD2L, CTSB, PUSL1, GYS1, RPS23,
ATXN2, AURKA, USP2, LOC101927413, PEX11G, SLC14A1, ZNF837, LYPD1, CPEB2-DT, ENSG00000230621, SFTPB, LY6S-AS1, DDN, TENT5C-DT, BAG3, MYO9B, TRMT2A, ENSG00000267597, AC010333.3, H1-10, ENSG00000232212, FHIP1B, ENSG00000241767, CSGALNACT2-DT, TFRC,
AL160408.2, EPB41L2, LINC00466, RNF170, TRIP11, PLK1, ENSG00000249004, NPRL3, DUSP16, CLVS1, BORCS7, LINC01206, PPAN, FGF1, CRYBB2P1, ENSG00000279840, NDUFA5, PFKL, CEP83, SCTR-AS1, PAQR3, AC097639.1, ANXA8L1, OTUD5, LINC01140,
AP001208.1, AC022167.2, COX7C, ENSG00000226859, DPP4, PRMT6, DNAH7, KIFBP, AP1AR, MIR3663, MIR1288, CLDND1, SNAI3-AS1, SPIN3, ENSG00000236269, EML2, IKBKB, STPG2, APOBEC3C, ENSG00000226253, UVRAG, WDR93, KRR1, TMEM222, PAK1IP1,
ENSG00000283155, KANSL1-AS1, GMFG, CCDC149, AC003991.1, CLDN1, ZNF398, SSX2IP, ENSG00000214646, AC087521.3, KRT80, RNU1-2, PLXDC1, ENSG00000231909, RAI2, CORIN, HCCS, AC037486.1, SPATA2, SPRR3, ENSG00000226435, LINC02815, AL512791.1, GBP2, SNHG7,
THAP10, SNORD65, SPECC1L, ANKEF1, AL354836.1, DEDD, SPINT1-AS1, ENSG00000257531, RNASEH1-DT, KIAA0586, SCML1, LOC105372165, FNTB, MIR3189, POLL, RASA3, MIGA2, MYPN, IQCN, PDF, VAV3, AGGF1, CCDC186, ENSG00000236153, AL359258.2,
AC013451.2, CTNND2, TMEM44, ARHGEF26, LINC00462, CXXC4, ABLIM1, RNU6-1068P, ACP2, DHTKD1, PAOX, PNRC1-DT, UNC93B1, SELENOV, CDC45, VIPAS39, ODAD1, ENSG00000257520, CPLX2, RNF157, ENSG00000262703, ZNF638, SCN5A, KCNA1, PTPRH,
MTND6P14, ENSG00000204365, AP001062.3, GAREM1, AC012055.2, PARD3B, B3GNT3, KANSL1, ENSG00000204422, GLI4, CDKL1, LINC01779, GLS, RNVU1-3, ENSG00000248458, CNOT4, EFNB3, BCL3, SCN4B, RHBDD1, MIR4634, CASKIN2, KRTAP2-3, CANX, TRMO,
IFFO1, AF129075.2, SLC75A1, DDX60L, ZC3HAV1, STAT4, CA5BP1, AC211476.2, ADHFE1, SUMF2, NUDT8, FBXO16, SLFN12L, KBTBD8, LMNTD1, AC108488.2, ZNF490, ENSG00000261427, ENSG00000270412, ENSG00000212978, DNAAF4-CCPG1, TCF12, CGB8, ARID3B, TRPV6,
STEAP2, RN7SL418P, AC010776.3, XPC, IL40, ENSG00000223546, PCNX1, ENSG00000224361, PLEKHB1, ENSG00000226200, CRB3, CAPN14, ENSG00000223401, TMSB4X, ITGB8, AC002558.2, LOC100506405, XIAP, CDCA7, PPIE, AP005120.1, EEPD1, ASAP2, AL139412.1, ZNF347,
AC092807.1, ZFP69B, ENSG00000251161, ENSG00000280354, BDNF, MCAM, MUC1, OGFR, ENSG00000273299, ENSG00000273015, GABBR1, FAM110A, EN2, ENSG00000270604, JAK1, MALL, TM9SF4, AGL, ENSG00000267340, FBXO4, SLC39A13-AS1, LAYN, DKK1, TMCO5A, ENSG00000281162,
MRPS31P5, SNORD43, TSNAXIP1, ENSG00000231034, ZFHX4-AS1, YKT6, PPP1R12B, DOK4, MTBP, TMEM179B, FBXL20, RBM10, ENSG00000255819, AC002310.4, PPP2CA, ATAD3B, LAP3, ADCK1, RN7SL683P, C16orf46-AS1, SNORA80D, ZNF407-AS1, SCEL, AC104389.5, GOLGA5,
ETFRF1, TXNDC9, APMAP, AC079610.1, LINC01350, DRC9, FAS, ATP1B3, POPDC3, MYO5A, ENSG00000267144, LOC117779438, C19orf81, ENSG00000250770, TOR2A, DHX8, CBR3, SPTLC1, LINC01504, TOE1, NCBP1, AC231533.1, RGS7BP, PRPF39, MCCD1,
GSS, COP1, GNAI1, UBTD1, FA2H, COX5BP2, CD302, IFITM9P, LINC01483, ENSG00000241754, GTF2IRD1, CCR3, CXCR3, RGS4, TPT1, MBOAT7, ENSG00000226912, SIX2, NFATC2, NCK1, ENSG00000261553, AC090948.2, PIAS4, ISLR2, EVI5,
PMS2P3, HISLA, MELTF-AS1, WDR76, GUCY1B1, ENSG00000233797, LRRK2, AC139887.1, RPP14, TOM1L2, ACAD10, ZFYVE19, CTNNA3, RAB3GAP1, NAA25, CBLC, ENSG00000231802, FMR1-AS1, VWA2, CIMIP5, AP001062.2, AC025370.1, ENSG00000265982, MTRR, MRPL44,
DBP, DNAI7, FAM234B, YIPF2, ENSG00000202360, NCKIPSD, ZNF134, BLOC1S6, ENSG00000273088, ENSG00000234350, MARVELD3, ENSG00000273472, ADRM1, ANKMY1, RUMY4, AC133919.1, EPCIP-AS1, HERPUD2-AS1, ADAP1, ZBTB39, UBAP2L, NOC2L, SEC22A, ENSG00000269139, ABHD8,
HOXB-AS1, TRAPPC8, CREM, CEACAM1, ENSG00000277041, SLC45A2, KLHL20, KLK8, ENSG00000275386, GPAA1, AC123595.2, ENSG00000259132, KIF1C, OGA, IFT43, ENSG00000237775, LOC100287808, RBP5, ENSG00000272081, ZCWPW1, EMBP1, MAP2K2, C2CD3, POMP, AC026316.2,
GRK1, ANAPC2, ACTR2, KCNK5, ENSG00000267676, DNAL1, ALPL, SEC61A2, ZWILCH, CCDC88B, HK2-DT, THSD1, TMEM214, HTT, AC011978.2, AC091563.1, TCP11, LOC105379109, ENSG00000248996, ZNF559, SLC68A1, PLIN3, SLC25A24, H3-3A, RPS7P3,
ENSG00000231699, TRAF6, RNU6-554P, SNORD84, FUT4, ANKRD2, AL158817.1, STAG3L5P, PARS2, PRKAG1, PCBD2, MYOT, ATP7A, SMPD4, BARD1, NEK1, NOP2, HERC2P2, BAP1, NLRP1, THAP11, LOC124904154, PBRM1, AL359915.1, SH3GL3,
BANF1, DHX40, AC068205.1, PPP1R37, INPP5E, ENSG00000224647, CREB3L1, ELF4, SPACA3, ZDHHC3, HSPE1-MOB4, ZNF669, PKD2, FOXK1, LINC00870, TCTN2, NAPG, ENSG00000268364, HDAC4-AS1, WDR11, ODAD2, RNF220, PAK3, KDM3B, AP000692.2,
ENSG00000280073, DENND2B, RPS20P29, PAWR, VGF, AP001046.1, POLR2H, DRC7, ALPK1, DNAJC6, RECQL, NSD2, LARP6, AC005537.1, MTARC1, UAP1, ENSG00000204860, LHX1, SNORA24, ZNF281, TRIB3, TMEM109-DT, DYNC1H1, RCAN3, AC005696.1,
NACA4P, DCAF6, RNU7-74P, OCA2, FP565171.1, CNTRL, MIR1225, ENSG00000279257, SNHG33, ERCC5, TSACC, WDR36, FAM241A, ENSG00000230953, ENSG00000275103, B3GALNT2, RPL10A, RPL38, SLC38A10, DLL3, ENSG00000264545, CMTM6, RN7SL518P, ENSG00000253390, ENSG00000235151,
HOXB-AS3, THAP3, KCNK10, ENSG00000271741, ARHGAP20, SNX6, BAZ2A, RENBP, MARCHF9, PLAC9, HIPK1-AS1, TAF5, CLK4, SLC25A15, IFT38, PDCD10, AJ009632.2, DIP2B, NPAS1, STEEP1, ENSG00000231424, DCC, ZC3H12A, TAGLN2, SNHG18,
ATXN7L3, CCDC192, PTPN2, ENSG00000226330, CD81-AS1, AC105393.2, TSPO, HOXD11, CHRNB1, ESF1, OTUD3, PLXNC1, NDRG1, LINC02851, CCDC90B, SERPINB1, LIAT1, ENSG00000271727, DZANK1, KCNB1, ZC3H8, RAD9B, GCDH, ENSG00000259215, TRIP12,
MIRLET7I, CDR2-DT, ENSG00000270441, ENSG00000270896, AC009093.6, ARHGEF25, CT83, ARL6IP5, CXXC4-AS1, ZNF510, PTTG1, ENSG00000214298, ISOC1, ARHGEF16, RPS5, RHOC, NMNAT1, ZNF799, TOLLIP, CHI3L1, UPP1, ZKSCAN1, UHRF1, PRH1-PRR4, ARIH2,
SLC17A7, ENSG00000182621, IGFBP5, UPF1, STARD9, AC007292.2, ADM, F2RL3, RHOBTB2, USP38, ENSG00000280671, MIR4453HG, PDE6D, ATP5F1AP4, ENSG00000283084, FAM20C, IGHD3-16, NSUN6, RCOR2, BRF1, CATSPER2P1, ENSG00000215483, MVP, ENSG00000235084, ADAMTS1,
DCBLD2, DPH2, MIR4428, LMTK2, ZSCAN25, SLC16A9, AL132801.1, LCEP1, AL050320.1, SRD5A3, MAK, RNU5B-4P, AC005999.1, CHST2, Z93241.1, SOD3, LENG8-AS1, ZER1, AC145207.2, LSG1, ZFP42, LCN2, TMEM82, AL096869.3, TMEM35B,
AC110058.1, OTULIN-DT, GPC1-AS1, TSPAN5, TRIM31, C1QL4, AC097461.1, LRRC2-AS1, ARAF, ENSG00000198948, ZNF358, ENSG00000254271, MMP16, ENSG00000283563, RN7SKP192, TMEM208, ARHGEF11, TOB1-AS1, ZNF888, MEF2D, ENSG00000244265, IRAG1, USF3, ENSG00000200832, C22orf46P,
CCZ1, INTS5, CABP5, MIR3912, ENSG00000180385, ENSG00000267194, ENSG00000250727, CGAS, AC005908.2, SNORA9, FLYWCH1-AS1, MCEE, RNVU1-31, RCN2, JUN, MEX3D, LAMTOR4, MPDU1, MTCO3P12, VPS54, AMIGO1, ZSCAN21, ENSG00000233058, CETN3, CFAP52,
KDM4D, ENSG00000251405, ADAM15, TIAM1, AL844908.2, SNORA48, C4orf51, CLEC7A, AC007463.1, ACACB, PTEN, TMEM205, SEMA3A, MANCR, RAP2B, AHSA1, SHC4, MAN1C1, TCHHL1, ENSG00000257327, PXN, AC091053.1, ATXN3, SLC25A48, LINC00293,
AC127496.6, CYCS, LOC124904135, ITGAL, RNU7-2P, TUSC1, AC138932.5, ZNF202, EIF4A2, CD99P1, ST20-MTHFS, IPO9, RIOX2, MPG, NUDT11, NALT1, PSD4, CPEB2, ENSG00000254780, ENSG00000271216, LINC00303, ENSG00000272502, DISC1, AC104365.3, XIST,
ENSG00000258790, NUDT12, ENSG00000229291, CBX5, PKNOX2, PTPRN2, PNRC2, RNU5E-1, SLC24A1, CPNE7, HMGB1, SEPHS1, ARHGEF38, HLA-L, WDR89, ZNF503, PIP5K1B, CSGALNACT2, B4GALT4, RNF145, LINC01562, TMEM254, ENSG00000273734, SEPTIN7P9, ENSG00000238755,
ENSG00000279673, LETMD1, ACOT13, WARS2-AS1, TRIM35, H2BC9, CZIB-DT, MSI2-AS1, AL352984.1, AL357033.3, ZNF576, GNA12, CYB5R1, UBL7, RPL19, GLB1, AC010654.1, MUC7, NPL, EOLA1, ENSG00000108516, CNTLN, ENSG00000234685, LOC105377543, EAF2,
ZNF287, CD320, CHDH, RBM27, SUSD4, ENSG00000261487, TPD52, ENSG00000258633, ENSG00000241993, ENSG00000258677, ENSG00000260493, ENSG00000269549, RNU6-7, SCAT1, KLF3, IPO11, PAWRP1, MIR1200, RXFP3, LINC02261, RNA5SP354, AC005736.2, ARL5B, ENSG00000254635, DDAH2,
ENSG00000240163, RBM5, SNTB2, KCNH3, SMR3A, GGNBP2, TAF3, LOC124904631, MIR6784, LRRC1, BIRC2, DSG3, ENSG00000235354, ENSG00000254670, SNORD114-5, CTU1, RTCB, LSM14A, NFKBID, CMPK2, TENM3, ENSG00000238058, RCAN1, NFRKB, SLC17A9,
PIAS1, ZNF740, TWIST1, LINC01843, ITPR1, AGAP2-AS1, ACHE, PLEKHO1, MIR8079, ALG3, ZFHX3-AS1, ANKRD11-AS2, PLEKHG3, FAM149A, COMT, TEX14BP, MIR5009, CLEC2B, HARS1, RPL23AP8, C12orf57, MIR4734, KCTD7, SNORD13, CEP44,
PIEZO2, HSPA9, ZNF45, EPHX2, AL354956.1, AL731566.3, XAB2, ENSG00000228144, ENSG00000273701, H1-2, TSFM, LINC00616, ENSG00000206417, RSPH1, RCE1, PTS, AC100778.3, BMP3, AKAP9, TMEM135, CCDC47, MIR3936HG, INHBA, LMO7, ESR1,
TEAD4, ZNF518B, UBE2V1, TSPAN18, FOLR1, ENSG00000264914, ITGA7, ZKSCAN8, SOBP, LINC02761, SNORD58A, CCT5, AC245014.3, RNU6-117P, GRAP2, ENSG00000240050, AC016773.1, HCCS-DT, MAT2B, AC002480.2, MCCC2, DHH-AS1, AL360268.2, ZC3H6, WARS2,
ITGA5, MTPAP, CD27-AS1, CBLL1, CCDC32, PHETA1, PDLIM2, FANCI, SYNJ2BP, SPTBN4, AL391834.1, GEN1, MTHFR, RAP2C, ENSG00000226580, MIR4259, ENSG00000277035, RRS1, ENSG00000216621, ORAI2, MAPK8, DIAPH3-AS1, LGALS9B, AC069148.1, AC080129.1,
LRIG1, LZTFL1, ZNF516-AS1, KCTD6, HOXA3, DNAJC3-DT, PMS2CL, ALG10, HERC6, UGP2, YME1L1, NXPH3, LANCL2, PPP2R5A, ENSG00000231840, DANCR, LINC-PINT, SGMS2, POP7, SIRPA, ABTB3, AQP5, HTATSF1, ENSG00000282206, TP53INP1,
ITGAE, SUSD1, PIK3CA-DT, MROH1, NDUFS2, NLN, SPCS3, TMEM86A, BIRC5, RPL12, ENSG00000253553, ENSG00000253630, ENSG00000260328, SYT9, RPS27AP4, TP53TG1, PRELID2, AC010139.1, ENSG00000275157, TZMP1, RRP12, ENSG00000276302, AKAP19, EWSAT1, BX284668.6,
FBXL18, APOL3, NGEF, ENSG00000266306, NT5C2, AL645608.1, ENSG00000234177, PUS3, AC025576.2, ZNF227, TPP1, SH2D5, RNU6-833P, RNU6-1160P, ENSG00000274627, PTPRK, DCTN2, ENSG00000279771, SLC36A1, GTSE1-DT, KLC4, MOB3A, KCNQ2, AC092171.4, TMEM11,
GPRC5C, RNU2-63P, ENSG00000226668, BRPF1, ANKRD17, TMEM184B, MTCP1, ENO1-AS1, RNU4ATAC, VGLL4, SLC16A10, ENSG00000225264, LIMD2, ENSG00000238150, MYPOP, PPAN-P2RY11, AC053503.5, CAMKMT, GARIN5B, CD2AP, USP24, DOP1A, LOC105372143, ENSG00000274006, ENSG00000226972,
SMIM10, TMEM120A, MAP3K6, ATG4B, TCEANC2, GAD1, SEMA6A, SMIM1, IFT56, LINC02848, UPF3B, RBM33, GCNT1, IL16, AC010761.5, DDX60, EMC9, GRM4, EPM2AIP1, TUBB8P1, ENSG00000279300, PCAT7, KRABD2, KAT14, TMEM131L,
PSENEN, RPPH1, AAGAB, RAPGEF6, HOXC8, MILIP, AC002480.4, LINC01895, DLG5, CXCL8, LAMA4, C1QTNF1, L3HYPDH, ENSG00000278914, VSTM4, AC034223.1, REPS1, RUFY1, RPS7P1, RPL9P7, ENSG00000253428, MAP3K15, HSD11B2, KANSL2, RIPK2,
CCT4, ENSG00000260519, ENSG00000235013, PDS5B, MIR4472-2, DOK1, ENSG00000228015, ITPK1, ATP6AP1-DT, TMEM143, ZNF611, ANKRD33BP1, ERO1A, ACP6, PTRHD1, NEMP2, ZBED1, ASB9, AARD, YAF2, ILRUN-AS1, KAZALD1-DT, TASP1, STAB1, SLC25A28,
RIPPLY2, RERE, SNORA4, ERH, ZNF136, FGL1, NONO, GATD1-DT, ACTA2, GNB5, PICART1, ZNF491, STIMATE, ENSG00000267287, LINC02582, LYRM9, BROX, DYNLT3, SCN2A, H2BC12, CDHR3, KLHL41, SLC37A2, TPK1, GDPD1,
ASXL1, RILP, TMC8, LINC03008, ENSG00000275827, SEPTIN7P12, SUFU, FXYD5, NWD1, MATR3, RNU6-609P, LONP2, HOXC-AS1, HIC1, ACOT7, BTF3, PGAP2, MS4A15, LOC124904642, NAT8, CCDC112, FGF7, MOSPD3, KRT23, DIO2,
MYO1D, ENSG00000250622, NEMP1, GDI2, SEL1L, POLR2J3-UPK3BL2, PMF1, RHOQ, SAP30BP, NSD1, ATXN2L, TNPO2, RPL7A, NR2F6, SCFD1, KLHDC7A, AC103702.1, ENSG00000233098, AKT3, AC108025.1, SYT5, UGT2B4, OXTR, PITX2, ZFPM1-AS1,
FOXA3, PYCR1, PNPLA7, CRYBA2, PLPP3, CSTF2, IRF2BP1, AC009269.3, COL13A1, LOC105371083, PCGF1, MRM1, UROD, AL355310.1, C17orf113, PPME1, ENSG00000264300, TACR1, SUCLA2, A1BG, PKIA, ENSG00000256007, KCTD13, VPS13B, HECW1,
SUN1, ENSG00000226840, USP37, SLC22A11, AC078846.1, PROS1, MSMP, SETDB2, MYRF, DNAJC8, HCN3, ENSG00000279489, GNA11, AP001107.2, GADL1, RAB12, NME3, TMEM54, STK40, AC012150.2, RASSF3-AS1, DDX6, LINC01128, THADA, MIR499B,
LMAN2L, COPRS, EFNA5, SLC60A2P1, FAM8A1, PCP2, LINC01982, SELENOT, LINC01241, HSPA6, GNAS, LHPP, ELFN2, ENSG00000276386, ZNF41, RPS11, ENSG00000272524, PRPF31, AC016229.2, LOC101928392, PSAT1, TLR5, WDR7, HACL1, ENSG00000255507,
MAP4K2, CCNB1, PHC2, PKDCC, ENSG00000244573, SNRPGP18, MIATNB, RPH3AL, ENSG00000237786, PRIM1, SULT1B1, CLDN11, UPRT, ENSG00000281501, SYS1, ENSG00000267360, PSMA2, KLHDC1, ENSG00000259242, C1GALT1C1, FGF8, PITRM1, CTXND1, AP1S1, UBE2B,
AC068724.1, ARMC5, LOC105374971, MIR212, PTK7, HNRNPLL, ENSG00000260650, MX1, EIF3K, UTP3, QNG1, LINC00445, ENSG00000272556, DHRS7, SLC4A5, CACNB1, ZNF594, TMEM52, FNBP4, ZNF747, AC020558.1, AMIGO2, NIBAN1, OCRL, IRX3,
UQCC1, KIAA0513, TACC1, SRP68, CBX3P2, CALD1, ENSG00000229715, MTCH1, HOMEZ, SLC41A1, OAS3, LINC01970, MYO5B, LAP3P2, HSCB, ANKHD1-EIF4EBP3, POLR3F, TMIGD3, AC006566.1, RNU7-88P, HAUS1, AC091493.1, LOC112268136, AL138762.1, PPBPP2,
FAM133B, RHCE, USPL1, NRN1L, ESPN, CDC40, ARRDC2, SYNPO2, AAK1, LDHA, CTSS, SF3B1, PFKFB2, GABRE, MAIP1, PTK2B, ENSG00000236008, ENSG00000265818, DDX39BP2, AC129492.2, ENSG00000203307, PTK6, KLK5, NUTF2, SNORD72,
PAIP2, ROR2, GATA4, PDHX, PLEKHG2, ENSG00000204709, SMC2, AC008897.2, PRKCG, MCPH1-DT, ENSG00000253852, ZKSCAN5, VPS29, WDR26, PDRG1, AC022201.2, LOC102606466, LOC105370670, NTAQ1, MKNK1, SEC14L2, ITGB1, SSRP1, HOXD8, AL139035.1,
H3C10, NME6, CEP104, MYO15B, STK25, LAMP2, ZNF169, SLC4A8, ADPRH, CUL3, SIRT6, RPL7P18, SLC50A1, ENSG00000262304, ZFP36L1, PTHLH, MIR4531, RPL7AP26, ZBTB44, MMP9, RALGPS1, CSNK1D, SFSWAP, ANKRD63, PLSCR3,
LRRC41, LNCOG, WDR46, ATG4D, ITGAX, UVSSA, ENSG00000255220, TMEM243, RNVU1-2, ZFHX2, HSP90AA1, SSTR5-AS1, TNRC6B, GTF2E2, TBC1D8, ENSG00000215154, CLDND2, TSPAN33, TRAPPC9, SCG5, AC027335.1, KRT40, CHKB-CPT1B, MBD3L1, OR56B3P,
EXOSC7, NAA80, KICS2, CHUK, ENSG00000249996, ZNF184, TRMU, IPMK, AC003101.2, IFITM2, TM9SF1, DHRS7B, MZT2A, UNKL, ENSG00000230400, HSPB6, NUP50, PCOLCE, MIOS, CACNA1G-AS1, LOC124901405, LIPC, ACE2-DT, ENSG00000279602, SNORD114-9,
ENSG00000223799, KRTAP3-1, AL137802.2, SPAG8, TMEM45A, CREB3L2, MYOM2, SPAG16, CCDC63, MRPL42, UBC, HCRTR1, MYO16, SRSF6, LOC124904411, GLRX3, PMS2P4, ZNF254, KRTAP1-5, POLD4, PANK1-AS1, DIS3L2, ENSG00000215878, TRPC4, RND1,
AC007100.1, POLR2M, LRRC58, GPC6, ZNF625, ENSG00000259641, DAG1, ONECUT2, NEDD8-MDP1, AC009133.2, PDCD11, MRPS22, DDAH1, ABCF2P1, LOC124902280, ST8SIA6-AS1, NOPCHAP1, PSME4, CCDC59, SMG1P3, SH3PXD2A, SMARCB1, ENSG00000223813, ENSG00000253669, PHLDA1-AS1,
UTP11, COQ9, AL161668.1, INTS3, CHPT1, ENSG00000174840, UBQLN2, MIR2113HG, SNX4, PRR5L, TRIP13, UNC45A, SLC5A4-AS1, CCRL2, ENSG00000274605, MRPL41, DOT1L, TBC1D28, ENSG00000257341, RPL28, VPS37A, ZNF714, AC124276.1, AC090589.2, TMEM74B,
AGPS, NUMA1, PTGES3, AP2A1, ZIC2, SART3, C8orf88, MIR4754, TUBGCP6, STPG4, LOC105371240, CDC37, MCTS1, RSRC1, CIAO2B, COL12A1, NINJ2-AS1, NFKB2, GTF3A, ENSG00000278973, CD22, SNORD114-26, TCFL5, LMO3, ENSG00000263293,
TSEN34, SPDL1, AC104653.2, SH2B2, PLEKHA8, AC005332.1, FEM1B, PJA2, MRPS10, ENSG00000252284, FMC1-LUC7L2, AC084018.1, ERGIC2, UTP20, FOLR3, PARP11, ZNF580, CLTC, RNASET2, SFXN1, CCM2, AL691432.2, EPG5, LINC02522, STRAP,
EYA2-AS1, CCM2L, MIDEAS, ENSG00000276087, ENSG00000229947, ACVR2B-AS1, HAND2, RN7SL738P, ZNF426, ENSG00000229020, LINC02175, HOXA13, ZNF503-AS2, PSMD1, DDX49, FRYL, SRFBP1, MCM8, CHAD, ITGA6, RPSAP74, AC008875.1, IFT70A, C21orf58, CCNA2,
RAB11FIP5, CTDP1, CSE1L, AC104695.4, PIGC, AC027801.1, C9orf43, ENSG00000260498, GSTP1, LINC00229, CPEB1-AS1, KLHL17, STX5-DT, PGBD1, NKAIN4, AC017100.1, MUC12-AS1, IGLV3-22, STK26, EMSY, FANCB, HEY2, PRKACB, SLC26A2, CHIAP2,
CUL4A, CIMIP1, ZNF143, TUBA4B, HPS5, C8orf74, SNX15, AL023803.3, SNRPB, NKRF, ARHGEF7, SPRED2, CACTIN-AS1, ENSG00000233805, ENSG00000257137, RPL9, INAVA, ENSG00000227722, AC018680.1, ZNF213-AS1, ENSG00000233509, ENSG00000243501, UQCRFS1-DT, PALM, BANCR,
SLC6A13, TNK2, BCL2L13, ENSG00000239911, ANP32E, RNU7-171P, MIR193A, RBBP4, MYOF, PAM, PTCHD1, COQ8A, AC087627.1, HOMER2, DGKG, PI4KA, SFPQ, ENSG00000255267, ENSG00000261130, LHFPL5, ICAM4, MLX, TMCO4, TMEM38B, AC011005.4,
AC010735.2, RCCD1, PTOV1-AS1, RPL3, RNU6-638P, FAM174C, AC068473.5, PCYT1A, LRRC28, ADCK2, ARPC1B, PDSS1, APLP1, AP000721.2, SCRT1, SNAI1, TENT5D, AC004156.1, TRIM47, ACVR1B, CRYZ, MT-TL1, MATN2, POLG-DT, ENSG00000274430,
EHBP1L1, LINC00662, ENSG00000270705, AP004609.1, TANK, ENSG00000255311, STT3B, RNU5E-6P, CCDC89, MAML1, PHACTR2, DLX3, H4C12, LARP1BP2, PARVB, RPS27A, VPS11, C14orf39, ASTE1, ENSG00000279259, ENSG00000280571, SLC25A11, ENSG00000258674, RN7SL736P, NUP188,
ABHD4, ENSG00000281348, CALCRL, NES, LINC02112, POLE, CAMK2B, ENSG00000227790, CCNI, SLC1A4, ZBTB3, NSUN5, SLC27A6, RRP8, GEMIN6, PKP4, TBC1D12, ANKRD22, C10orf88, FBLN5, ENSG00000237436, DHX32, FAAP100, SLC30A8, FAM76B,
ZXDB, RNVU1-15, HSPA1A, DPH5-DT, ENSG00000225905, HADH, AL158151.4, ENSG00000270084, PPWD1, DPF2, PRKCH-AS1, FAM86EP, LRRC37A3, PCNX3, LINC01014, ENSG00000228420, COL18A1, ACE, FOXA2, GALNT7-DT, AC016405.2, IGSF11, RNU2-28P, AC027237.4, WDR45B,
ENSG00000253552, ZPLD1, AC004830.2, RPS17P6, ITGB1-DT, NMUR1, ETF1, CYB561, PFDN1, RHOJ, AL590714.1, CAP1P2, HINT1, SEMA4A, MCTS2, POLK, MIR1915, CD300LG, ARV1, GSE1-AS1, ADRA2A, DKK2-AS2, CHGA, BEST1, RAP1GAP2-AS1,
ALDH3B2, ENSG00000283189, NUP205, LYPLAL1-DT, CCDC28A, GSN, RC3H1, IRF9, JMJD1C, COPS3, ATPAF2, RNF13, ENSG00000254610, RNF217-AS1, MTHFD2L, ZNF747-DT, GTPBP3, MPDU1-AS1, ZFP37, ZNF433, ENSG00000250376, TRBJ2-2, ZBTB16, TTC16, PMS2,
OSGIN2, IL31RA, PLOD2, RPS2, TMX2-CTNND1, ENSG00000259144, SNORA44, ETHE1, AL590867.1, OPN3, CYP24A1, SERPINF1, ADORA2B, ZNF610, FEZ2, TNFRSF10A-DT, LRRC49, CORO7, AC068134.2, AL359710.1, GLUD1P2, ENSG00000233806, GTF2F2, AC092720.1, ENSG00000233871,
INTS14, SNHG29, EXOSC6, CARD10, CPXM1, CDA, ZNF493, AC107241.1, ENSG00000258285, CDIPTOSP, PSMD8, RIGI, MMP2, GOLGA2, TRAPPC13, ARAP1-AS2, KIAA0930, MMACHC, PPOX, TRIM23, UBE2O, ZNF260, RBM25, LMBR1, PRORSD1P,
JTB, TP53BP1, LINC02987, ENSG00000280032, CCDC71, GALNT3, B3GNT2, ARMC10, ENSG00000261071, AC022146.2, DPH3, AC073957.1, SGF29, ENSG00000280046, PRAG1, ENSG00000258384, PARP12, ENSG00000219993, OSBPL11, MAP7-AS1, TNRC6C-AS1, ENSG00000230882, FNDC11, EIF4A3, MARS2,
CNTN1, TMEM238, RPL5P24, KCNIP2, SQLE, RNA5SP18, TAF1B, CXCL3, AP001372.1, AC005625.1, PRUNE1, UBE2G1, ING2-DT, TPRX1, OPLAH, ENSG00000257767, PRDX2, FBXO8, ENSG00000246889, MIR659, PNPLA1, DAB1, RBM6, ENSG00000255883, MRFAP1L2,
LMBR1L, RNF139, LINC03140, SIX4, LINC01910, SARAF, CENPT, DNM2, PRMT5, AC005828.4, GREB1L, HEXIM2-AS2, MAP1S, UGT8, VMA21, DNAJC9, CFAP95, LINC02961, NAV3, HES6, HOXB3, EDF1, LINC01607, AK7, SAT1-DT,
ENSG00000279322, ENSG00000283623, SPDYC, JCAD, RXRG, RPL21P18, UBE2M, MIR5700, YBX3, RBFA, AC069185.1, AKR1D1, C6orf52, STX1A, ENSG00000258657, RHPN2, SDHAP1, ENSG00000267325, SFRP4, ACOT8, PCDHAC1, MSH5-SAPCD1, RNF185, FAM117B, EXOC4,
MRPL27, SLC22A20P, WNT5A-AS1, ZNF575, LACTB2-AS1, GRN, UCKL1, TMCO6, PIEZO1, DNER, MORC3, ZNF665, RAP1A, ENSG00000249152, TESK2, TMEM139, RPSAP62, ZNF766, PRRT1, CRYL1, CEP135, ENSG00000251569, AC016257.1, FOXF1, ITPRIP,
ENSG00000260641, FEM1C, CSNK2A3, MALAT1, NCOR2, UTRN, ENSG00000232115, ENSG00000188002, POLE4, DCAF1, EXOC1, LOC107984948, ATAT1, CAMTA2, C1RL, FBXO9, HECTD1, THBS2, PDZK1IP1, ENSG00000271949, ENSG00000215838, TTLL7, ENSG00000256098, ZNF558, TCTN1,
KIF18B, RERG, RBM41, PDHB, HCG18, MBL1P, ALKBH1, GRK3, DHX9, OGDH, ENSG00000251131, ZNF7, GHET1, ITGB3, LRRC37B, OMA1, LAMC2, SH3BGR, LARP1B, PRPF39-DT, GSE1, GRAMD1B, OSR2, LINC01444, MEGF9,
AL139317.3, UBE2N, ADGRG3, PRPF19, KEAP1, ZNF488, ZNF211, AC090617.1, LMAN2, MIR302CHG, SLC35B1, TXK, ZNF2, BRF2, FAM228A, ERC2, ARGLU1, ENSG00000188223, RPAIN, AC091053.2, GEMIN2, SIKE1, CAP2P1, ENSG00000261759, BMPR1B,
SPMAP2L, ENSG00000225806, ENSG00000196826, MFAP5, PTN, YPEL2, SSR2, MTA1-DT, CTNS, NSUN2, SF1, WBP4, FAT3, ANKRA2, TEAD1, MIR550B1, ZNF706, AC106795.3, ABCF3, CSNK2A1, BAIAP2, ENSG00000273948, WNT10B, SP2, FASN,
SRP19, ENSG00000268015, ARMC1, SMG1, ANO6, CDC23, CAP1, MAPK6, AC116021.1, ROMO1, ABHD17C, ENSG00000259054, ITGA10, CAPN10-DT, NEURL1, BLID, DMWD, TMEM263-DT, GPR132, MAB21L4, ANKS1A, BDP1, AKAP17A, ACTG1P16, ENSG00000236021,
ZNF268, DPP10, SYT7, ASF1A, RPL21P5, SLC17A8, VTA1, ENSG00000197099, DSG2, AC009812.1, GSKIP, ZNF383, SLC9A8, TNNT2, EPS8, LOC105377155, AL021026.1, SNRPA1, ENSG00000171570, OLFM2, NDE1, SMAD4, ENSG00000267858, PADI2, SYNDIG1,
MTMR6, ARL6IP6, HACD1, OR2A5, TGILR, GRK4, RSPH3, PEA15, MIA3, RPL22, TDRD10, CADPS2, TSPEAR, AL110292.1, Z94721.1, RAD51-AS1, NEU3, SACK1D, RNU7-195P, LOC105375484, HBEGF, RPF2, AC009630.2, DHCR7-DT, TIPARP,
NGFR, SAP30BP-AS1, FZD7, POLR3E, HCAR2, ARHGAP42, LOC124902629, AC093802.2, ZFYVE16, UBA1, GLA, SNORD59A, HLA-V, ENSG00000227946, ZNF324B, RHBDL3, MIR124-3, CTSW, ENSG00000263748, MYL2, GHITM, HIVEP1, CHAMP1, LINC00706, ENSG00000271849,
DELEC1, NMNAT2, DDA1, YARS1, RPL36A, POC1B-GALNT4, PFDN2, CARD16, UNC5B-AS1, NCAM1-AS2, MYO1B-AS1, APP, SERP1, KBTBD3, AC097724.1, AASDHPPT, ENSG00000260148, KBTBD11, ZNHIT1, AL133268.3, ENSG00000266959, ENDOV, ENSG00000232238, POMT2, LMAN1,
NBEAL2, BPNT1, RALYL, ZNF35, LINC01392, SAR1A, RPL9P12, CBLB, HLF, RPS29P4, ENSG00000227370, FLJ13224, POLR3C, TRAM2, BRD8, RPL4P1, H2BP1, PSMA7, RBAK-RBAKDN, BTD, AL355472.2, METTL5, GAL3ST1, POU6F1, IVNS1ABP,
AC008703.1, TNFRSF1A, ABCD4, SEPTIN4-AS1, CHD5, JPH2, EN1, C2CD2, MTHFSD, MBNL1-AS1, ZNF474, PHKA1, NOL6, ENSG00000229647, ZNF836, ARRDC1-AS1, FANCA, H2AC13, SLC2A11, LEAP2, CLIC3, RPL5P7, NDUFV2-AS1, SNORA50C, AC019349.1,
HSD17B4, ZNF566, UBIAD1, WDR55, RNU6-9, RGMB-AS1, EHD2, HNRNPA3, BRD3, TMEM154, EDNRB, RAD18, ADRA1B, MIR4536-1, TNFRSF10B, MSS51, LRRC8C, ZNF385D, TSSC4, MIR5197, NUAK2, PNMA1, THYN1, KCTD21, SLC25A16

Factor: SMAD3 (SMAD family member 3)
